regulation of Rac protein signal transduction
Homo sapiens, miEAA, miRPathDB GO Biological process mature

microRNAs (7):
hsa-miR-106b-3p hsa-miR-125a-5p hsa-miR-126-3p hsa-miR-181a-5p hsa-miR-181c-5p hsa-miR-206 hsa-miR-4761-3p
